Organism: Schizosaccharomyces pombe
Source: PomBase single-locus phenotype annotations

Genes whose perturbation gives this phenotype (1):
- grx4 (CIA machinery monothiol glutaredoxin Grx4): grx4delta (deletion, microscopy) PMID:23697806

Phenotype: inviable small tapered vegetative cell
A cell morphology phenotype in which a vegetatively growing cell is inviable, has an abnormally low volume, and tapers at one end to a diameter smaller than the other. The cell diameter at the narrow end is smaller than that of a wild-type cell.
Identifier: FYPO:0002483
Synonyms: inviable small bottle-shaped vegetative cell; inviable small bottle/skittle vegetative cell; inviable small skittle-shaped vegetative cell; inviable small tapered cell during vegetative growth; lethal; small tapered vegetative cell
Parent terms: is a inviable small vegetative cell; is a inviable tapered vegetative cell
